# purine nucleobase catabolic process

Organism: Homo sapiens
Source: Gene Ontology annotations
Aspect: biological process
Evidence codes: IMP mutant phenotype

The chemical reactions and pathways resulting in the breakdown of purine nucleobases, one of the two classes of nitrogen-containing ring compounds found in DNA and RNA, which include adenine and guanine.

Genes annotated directly (1):
- DPYD (dihydropyrimidine dehydrogenase): involved in, IMP PMID:11988088

Further genes annotated to more specific terms (2):
- GDA (guanine deaminase)
- XDH (xanthine dehydrogenase)

Identifier: GO:0006145
Synonyms: purine base breakdown; purine base catabolic process; purine base catabolism; purine base degradation
Parent terms: is a purine nucleobase metabolic process; is a nucleobase catabolic process; is a purine-containing compound catabolic process
Child terms with annotated genes: guanine catabolic process (2); hypoxanthine catabolic process (1); xanthine catabolic process (1)
